Relations of Homo sapiens CABP7 in MSigDB transcription factor motif sets, through Pathway Commons

CABP7 has its expression controlled by FOXO4; LEF1; MTF1; TFAP2A; TFAP2C; ZBTB18; ZEB1.